Organism: Mus musculus
Source: miEAA, GO Annotations indirect mature

microRNAs (39):
mmu-miR-466m-3p mmu-miR-3097-5p mmu-miR-466p-5p mmu-miR-27a-3p mmu-miR-511-3p mmu-miR-466f-3p mmu-miR-1187 mmu-miR-669f-3p mmu-miR-1b-5p mmu-miR-425-5p mmu-miR-466k mmu-miR-466d-5p mmu-miR-466c-3p mmu-miR-466n-3p mmu-miR-1a-3p mmu-miR-466e-5p mmu-miR-466b-3p mmu-miR-466d-3p mmu-miR-669m-3p mmu-miR-362-3p mmu-miR-466a-3p mmu-miR-466e-3p mmu-miR-182-5p mmu-miR-466a-5p mmu-miR-1198-5p
mmu-miR-466p-3p mmu-miR-466l-5p mmu-miR-1943-5p mmu-miR-467g mmu-miR-871-5p mmu-miR-297b-3p mmu-miR-329-3p mmu-miR-203-3p mmu-miR-466i-5p mmu-miR-466i-3p mmu-miR-409-5p mmu-miR-466o-3p mmu-let-7e-5p mmu-miR-1966-5p

microRNA set: lipopolysaccharide receptor complex (GO:0046696)
